Therapeutic Target Database, clinical trial target

Drugs by highest clinical status
Phase 2: ALX-101 (agonist)
Phase 1/2: RGX-104 (agonist)
Phase 1: BMS-779788 (modulator); CS-8080 (modulator); BMS-852927 (modulator); XL-041 (modulator); XL652/XL014 (modulator); LXR 623 (modulator)
Investigative: T0901317 (binder)

Class: Nuclear hormone receptor
Target: Oxysterols receptor LXR (NR1H)
